# paranodal junction maintenance

Organism: Rattus norvegicus
Source: Gene Ontology annotations
Aspect: biological process
Evidence codes: ISO sequence orthology

The maintenance of a paranodal junction, a highly specialized cell-cell junction found in vertebrates, which forms between a neuron and a glial cell, and has structural similarity to Drosophila septate junctions. A paranodal junction flanks the node of Ranvier in myelinated nerve, electrically isolates the myelinated from unmyelinated nerve segments, and physically separates the voltage-gated sodium channels at the node from the cluster of potassium channels underneath the myelin sheath.

Genes annotated directly (3):
- Cntnap1 (contactin associated protein 1): involved in, ISO
- Epb41l3 (erythrocyte membrane protein band 4.1-like 3): involved in, ISO
- Whrn (whirlin): involved in, ISO

Identifier: GO:1990227
Synonyms: axoglial septate junction maintenance; paranodal axoglial junction maintenance; paranodal septate maintenance
Parent terms: is a cell-cell junction maintenance
